ZNF541 (zinc finger protein 541)
Homo sapiens, ChEA3 tissue library, brain

Content: genes co-expressed with the factor in samples of this tissue

Co-expressed genes (300):
CTD-2537I9.19, SEPHS1P7, RP11-301G19.2, RP11-736I10.2, H2BW1, NMBR, FAM25BP, RP11-688H10.1, CAPN11, GOLGA8UP, RP11-534L6.3, DYNLRB2, ZKSCAN8P1, RP11-468N14.11, RP13-346H10.2, KLRF1, AK3P4, RPL6P5, KIR2DL4, HSPE1P13, PSG3, RANP7, USP32P3, RP11-235G24.2, RP11-434J24.2,
P2RX6P, ADGRF4, FAM106C, LTV1P1, RP1-128O3.5, RP11-122L4.2, FAM25EP, IKZF2, TAS2R13, FOXL1, ITGA5, WDR82P1, ITGB3, TFAP2E, ZSCAN26, TBC1D10B, STC2, CAVIN4, TMPRSS15, CNMD, S100A6, CENPUP1, FXYD5, SEMA7A, AC073621.2,
HEATR5B, GGT8P, NATD1, FAM151A, TCIRG1, IGFBP6, RP11-44N12.4, RPS18P1, NOMO2, ALDH1A3, LGALS1, PLP2, FOXD4L6, FTH1, CPA4, TUBB8P9, IRAK1, PHLDA2, RP11-365D23.2, KRT79, EHBP1L1, PNLIPRP3, CDH13, ZP1, RP11-345F18.1,
AC004231.7, ASPH, ECEL1P2, KRT34, CYP3A7-CYP3A51P, NFE2L3P1, RAC2, ANKRD35, LPIN2, S100A3, FRZB, MYOT, SMTN, CA9, NT5E, NIBAN2, PRR32, CAVIN1, CD163L1, TRGV7, PADI3, RPS27A, IL36B, C1orf94, DDR2,
CGB8, RP11-586K12.13, PHEX, GALM, LHX8, CPNE7, RP11-752P2.2, SERPINA6, HGF, MICAL2, MT2A, MMP2, LL0XNC01-240C2.1, CKAP5, NIBAN1, SBSN, HCG27, RP11-1275J23.3, RPS23P6, PLOD2, PKM, CTB-60B18.15, SH2B3, CSPG4, BHLHE40,
TUBA4A, CAVIN3, HOXD11, TMCO4, RP11-788M5.3, CD68, STEAP3, HLA-DRB5, PFKP, FOSL1, ITGA3, SLC16A3, NDRG3, TMEM31, CDSN, AKR1C7P, MVP, ACTN4, MYOCD, AC004899.3, LOXL2, NFIC, CAV1, CSF3, RP11-350J20.9,
COL7A1, CAPN2, TLX2, KLF2, IL6, NPM1P29, TMEM214, LMO7, PERM1, BLK, AQP9, RP11-454P7.3, SQSTM1, PIEZO1, LAMP1, LRRC15, FNTB, COL6A3, RP11-573D15.1, QSOX1, TGFB1, TBC1D2, COL5A3, RTL9, JADE2,
ANKRD52, TGFBI, RRAD, SRPRA, RPL21P50, P4HA2, RAB39B, LRP2, KCNN4, EREG, AP2M1, TBX2, GREM1, HCG4P7, GFPT2, CFAP300, KIF1C, LIMK1, ECE1, ANXA1, RP11-299H22.3, ARHGEF7, KRTAP16-1, SOX10, DSTN,
KRTAP1-5, IL1B, SRRM1P3, ABLIM3, KRT82, HAS1, ZDHHC22, KIFC3, ABHD2, LOXL1, S100A16, ANXA11, CRYBG1, RIN1, NACC1, KLHL21, S100A2, TRBV7-3, HSPA5, UAP1L1, MEF2D, CHMP4B, NBL1, MGLL, GBE1,
ECM1, AC010091.1, ADRA1B, RP11-153F5.3, CTD-3233P19.8, TAP2, IL36RN, ICAM5, HOXD13, RAB11FIP5, INF2, BCAR3, LINC03040, PPP6R1, CD109, NFATC2IP, RP11-64D22.5, TMEM273, COLQ, RPL23AP32, OGFR, ZNF432, PNPLA6, RP11-5A19.5, BDKRB2,
TMEM158, CTSD, GPR68, SSMEM1, MYOF, CCPG1, GAPDHP62, DDX43P3, AL589743.1, AC005077.14, TRERF1, TPCN1, COPZ2, LRRC73, SRPX, INCA1, YWHAB, FAM106A, EMP1, ITPR3, ZNF248, PPP1R12C, DGKZ, LOXHD1, MBOAT7,
EFCAB13, TLN1, AC079355.1, EXTL1, GAS2L1, SERPINB2, SFXN3, UGCG, ZNF469, RP11-391J13.1, CAMTA2, NPAS2, GPAT3, TRIM54, B4GALNT1, MBNL1, SYNJ2, IL15RA, NFIX, ACTN1, ALDOA, TICAM1, ARHGDIA, RNF10, FURIN
